Set: phosphatidylinositol dephosphorylation (GO:0046856)
Species: Caenorhabditis elegans
Database: WormEnrichr library GO Biological Process 2018
Set type: genes annotated to a Gene Ontology biological process

Genes (9):
daf-18, inpp-1, inpp-5K, ipp-5, mtm-3, ocrl-1, sac-2, sacm-1L, unc-26
